Organism: Homo sapiens
Source: Human Phenotype Ontology gene annotations

Genes with this phenotype in their diseases (4):
- KANSL1 (KAT8 regulatory NSL complex subunit 1): Koolen-de Vries syndrome (OMIM:610443)
- PAX6 (paired box 6): WAGR syndrome (OMIM:194072)
- RPS14 (ribosomal protein S14): chromosome 5q deletion syndrome (OMIM:153550)
- WT1 (WT1 transcription factor): WAGR syndrome (OMIM:194072)

Phenotype: Contiguous gene syndrome
A syndrome caused by the effects of abnormality (typically a deletion or duplication) of 2 or more adjacent genes
Identifier: HP:0001466
Parent terms: is a Inheritance qualifier
